microRNA set: YTHDF2
Species: Homo sapiens
Database: miEAA, miRTarBase mature

microRNAs (3):
hsa-miR-1-3p hsa-miR-106b-5p hsa-miR-615-3p
